Organism: Homo sapiens
Source: miEAA, GO Annotations indirect mature

microRNAs (32):
hsa-let-7e-5p hsa-miR-124-3p hsa-miR-126-3p hsa-miR-126-5p hsa-miR-129-5p hsa-miR-138-5p hsa-miR-181b-2-3p hsa-miR-181b-3p hsa-miR-218-5p hsa-miR-3157-5p hsa-miR-32-5p hsa-miR-331-3p hsa-miR-335-5p hsa-miR-3529-5p hsa-miR-3606-3p hsa-miR-3622a-3p hsa-miR-3622b-3p hsa-miR-379-5p hsa-miR-4420 hsa-miR-4438 hsa-miR-4451 hsa-miR-4650-3p hsa-miR-4691-3p hsa-miR-4711-5p hsa-miR-4742-3p
hsa-miR-5189-3p hsa-miR-649 hsa-miR-6504-3p hsa-miR-653-3p hsa-miR-6765-3p hsa-miR-6890-3p hsa-miR-7151-3p

microRNA set: sugar transmembrane transporter activity (GO:0051119)
